Organism: Bos taurus
Source: Gene Ontology annotations
Aspect: biological process
Evidence codes: IEA electronic annotation

Genes annotated directly (2):
- NFATC1 (nuclear factor of activated T cells 1): involved in, IEA
- NFATC3 (nuclear factor of activated T cells 3): involved in, IEA

GO term: negative regulation of vascular associated smooth muscle cell differentiation
Any process that stops, prevents or reduces the frequency, rate or extent of vascular smooth muscle cell differentiation.
Identifier: GO:1905064
Synonyms: down regulation of vascular associated smooth muscle cell differentiation; down regulation of vascular smooth muscle cell differentiation; down regulation of VSMC differentiation; down-regulation of vascular associated smooth muscle cell differentiation; down-regulation of vascular smooth muscle cell differentiation; down-regulation of VSMC differentiation
Parent terms: is a negative regulation of smooth muscle cell differentiation; is a regulation of vascular associated smooth muscle cell differentiation
Regulates: negatively regulates vascular associated smooth muscle cell differentiation
